Organism: Homo sapiens
Source: Harmonizome dataset COSMIC Cell Line Gene Mutation Profiles
Set type: cell line
Association: gene-cell line associations by mutation of gene in cell line
Measurement: gene mutation by data aggregation

Genes (557):
A2M, A2ML1, ABCA12, ABCA4, ABCA8, ABCB1, ABCG1, ACAN, ACO1, ACTL6B, ACTL7B, ACTRT1, ADAD1, ADAMTS4, ADAMTSL3, ADCY1, ADCY10, ADGRA3, AHNAK, AHRR, AKAP5, ALDH6A1, ALLC, ANKFN1, ANKRD13A,
ANKRD23, ANKRD28, ANKRD44, AP3S1, APBB3, APOL1, APP, AQP1, ARFIP2, ARHGAP19, ARHGAP24, ARHGAP29, ARID3B, ARRDC5, ATAD2B, ATP13A5, AURKB, AXIN2, B3GNT6, BAZ2B, BCAT2, BDP1, BEND6, BHLHE40, BLTP1,
BOD1L1, BRD10, BTN2A1, C1S, C3, CACNA1B, CACNA1C, CACNA1E, CACNA2D2, CAMSAP1, CAP2, CAPRIN1, CCDC136, CCDC33, CCDC87, CCDC88B, CCNYL2, CD101, CD34, CDH6, CDH9, CDK5RAP1, CEACAM3, CELA3A, CEP126,
CEP250, CFAP263, CFDP1, CFHR4, CHD3, CHEK2, CHRNB2, CLUH, CMAHP, CNGA3, CNNM4, CNTN4, COG7, COL11A1, COL11A2, COL13A1, COL16A1, COL1A1, COL28A1, COL3A1, COL5A1, COL6A3, COMMD5, COX17, CPA3,
CPB2, CPOX, CPT1A, CRIPAK, CRTAC1, CSKMT, CSMD2, CSN3, CTSF, CUL4B, CUX1, CYFIP1, CYP11A1, CYP26B1, CYP2A13, CYP7B1, DDI2, DDN, DDX23, DENND11, DENND4C, DGKI, DMRT1, DMXL2, DNAAF2,
DNAH1, DNAH11, DNAH8, DNAJB5, DOCK6, DOP1B, DPEP3, DROSHA, DSCAM, DSCAML1, EEF2, EFEMP2, EID2B, ENOX1, EP300, EPB41, EPPK1, ERCC4, ERCC5, ERV3-1, ESYT2, EYA4, EYS, F5, FAM234B,
FAM78A, FASN, FAT2, FAT3, FAT4, FBN1, FBXL13, FCAMR, FCGBP, FCRL3, FCRL6, FGF14, FGFR2, FHAD1, FHL5, FILIP1, FNBP4, FOXF1, FOXN3, FOXS1, FRK, FRMPD2, FTH1, FTO, FZD8,
GALNT15, GARNL3, GAS2L3, GBP7, GGCX, GGTLC1, GIGYF2, GINS1, GLDC, GLG1, GNE, GPATCH8, GPR171, GPR32, GRM1, GRM2, GRM8, H2AC6, H2AC7, H2BC11, H2BC26, HADHB, HAS3, HAUS3, HBE1,
HCN2, HDAC5, HEATR1, HECTD1, HEPHL1, HERC2, HEY2, HLA-B, HLA-DQB1, HLTF, HOOK2, HRNR, HSPA12A, HSPA14, HSPA2, HSPG2, IARS2, ICE1, ICOS, IGHMBP2, IGHV1OR21-1, IGSF10, IL15RA, IL23R, ILDR1,
INSM2, INSR, INTS2, IPO8, ITIH2, ITPK1, ITPRID1, JMJD1C, KAT6A, KCNV2, KIAA0513, KIAA1671, KIF15, KIF27, KIF5B, KIF7, KLHL20, KLHL36, KLHL5, KMT2D, KRT15, KRT17P1, KRT74, KRTAP12-3, KRTAP13-3,
KTN1, LAMA1, LAMA3, LAMB4, LCN15, LDHD, LEKR1, LIPA, LIPE, LPGAT1, LPL, LRFN2, LRRC66, LRRC8C, LRRN3, LSR, LSS, LUZP2, MAB21L2, MACF1, MAGEB3, MAMDC2, MAN1A2, MAN2B1, MANSC1,
MAOA, MAP10, MAPK15, MAPK8IP3, MARCHF6, MBTD1, MC5R, MCM2, MCM5, MIA2, MLLT10, MOV10L1, MRGPRX1, MROH2B, MS4A10, MSI1, MTCL2, MTERF3, MTFR1L, MTOR, MTR, MUC12, MUC16, MUC3A, MUC3B,
MUC4, MYH14, MYLK, MYO15A, MYO19, MYO1B, MYOF, MYPOP, MYT1, NALCN, NAP1L4, NAT9, NAV2, NAV3, NDC80, NDST3, NEK1, NFIC, NHSL1, NHSL3, NINL, NIPAL4, NLRC3, NOC2L, NOS3,
NOSTRIN, NPLOC4, NPR2, NRG1, NRIP1, NRXN2, NSF, NUP160, NUP37, NXF5, NYAP2, ODAD4, OR10W1, OR2G6, OR2M7, OR2T3, OR4N4, OR51G2, OR52E6, OR6Q1, OSGIN2, OTOA, P2RX3, P2RX5, P2RY4,
PABPC3, PADI2, PCDH15, PCDHB4, PCDHGA3, PCDHGC5, PCK2, PCNX1, PDE4DIP, PDZD2, PER3, PHACTR1, PHF14, PHF3, PHOX2B, PICALM, PIGB, PIK3CA, PIK3CD, PKD1, PKHD1, PKM, PLA2R1, PLIN4, PLXNA3,
POMZP3, POTEI, POTEJ, PPP1R15B, PPP1R26, PPP1R3C, PPP4R1, PROKR2, PRPF39, PRRC2B, PRUNE2, PSD4, PTGER1, PTPDC1, PTPN14, PTPN21, PTPN23, PTPRC, PXK, R3HCC1, RABGAP1L, RAD52, RAG1, RAG2, RANBP2,
RASGEF1A, RBPJL, RFC1, RFC4, RFTN2, RGN, RGS22, RGS3, RIMS1, RIMS4, RNF220, ROR2, RPS6KA5, RUNDC1, RUSC1, RYR1, SACK1A, SACK1G, SAMD11, SBF1, SCLT1, SCN11A, SCN9A, SDK1, SDK2,
SEMA3C, SENP2, SEPTIN11, SERPINA10, SETD2, SEZ6L, SF3B3, SGSM3, SH2D3A, SHH, SHROOM3, SHROOM4, SLC15A1, SLC15A2, SLC17A1, SLC17A3, SLC1A6, SLC2A11, SLC43A3, SLC6A11, SLC9C2, SLF1, SMAD5-AS1, SMPD4, SNX2,
SP4, SPEF2, SPTBN4, SPTBN5, SRCAP, SS18L1, STAG2, STAM2, STARD3, STK26, STRIP1, STRN3, STX3, SYMPK, SYNE1, SYNE2, SYNRG, TAS1R1, TBC1D16, TCF20, TDRD12, TDRD3, TESK2, TEX19, TEX30,
TGFB3, TGFBRAP1, THBS1, TLE4, TMC5, TMED5, TMEM119, TMEM132D, TMEM181, TMEM196, TMEM200A, TMEM255A, TMEM38A, TNFRSF8, TNRC6B, TP53I11, TRA2B, TRAF5, TRDN, TRIO, TRIP12, TRMT1, TRMT5, TRPC1, TRPM6,
TRPV4, TSNAXIP1, TSPAN11, TTC38, TTLL10, TTLL11, TTN, TUBGCP2, TULP1, UBR2, UMOD, UPF1, UQCRH, USP16, USP28, VASH2, VCAN, VEGFB, WASF3, WASHC5, WDR19, WDR27, WDR46, WDR53, WWC2,
XRCC4, XRCC5, YBX1, ZBTB22, ZBTB32, ZBTB4, ZBTB46, ZC3H15, ZC3H18, ZFC3H1, ZFHX4, ZNF100, ZNF154, ZNF195, ZNF234, ZNF318, ZNF354A, ZNF396, ZNF398, ZNF408, ZNF416, ZNF513, ZNF547, ZNF583, ZNF644,
ZNF700, ZNF804A, ZNF804B, ZNF805, ZNF839, ZSCAN32, ZWILCH

Gene list: CA-SKI
A immortal human uterine cervix-derived cell line cell that has the characteristics: Human cell line derived from uterine cervical epidermoid carcinoma. TKG0366(Deposited from Tohoku Univ.). (Cell Line Ontology, CLO_0050930)
